microRNA set: ANKRD17
Species: Homo sapiens
Database: miEAA, miRTarBase mature

microRNAs (16):
hsa-let-7a-5p, hsa-let-7b-5p, hsa-let-7c-5p, hsa-miR-1-3p, hsa-miR-101-3p, hsa-miR-16-5p, hsa-miR-186-5p, hsa-miR-23b-3p, hsa-miR-424-5p, hsa-miR-4699-3p, hsa-miR-549a-3p, hsa-miR-579-3p, hsa-miR-582-5p, hsa-miR-6504-3p, hsa-miR-664b-3p, hsa-miR-885-5p
